Organism: Xenopus laevis
Source: Gene Ontology annotations
Aspect: molecular function
Evidence codes: ISS sequence or structural similarity

Genes annotated directly (1):
- setdb1.L (SET domain bifurcated 1 L homeolog): enables, ISS

GO term: histone H3K14ac reader activity
A histone reader that recognizes a histone H3 acetylated at lysine 14.
Identifier: GO:0140015
Parent terms: is a histone H3 reader activity
